Organism: Rattus norvegicus
Source: Rat Genome Database, Mammalian Phenotype annotations

Genes whose perturbation gives this phenotype (1):
- Ube3a (ubiquitin protein ligase E3A): PMID:32066685

Phenotype: positive geotaxis
mice, when placed on a downward on a slanting grid, walk down without turning around, or exhibit a delay in turning around, whereas wild type mice will always turn around and walk upward
Identifier: MP:0005356
Synonyms: absent negative geotaxis; poor negative geotaxis
Parent terms: is a abnormal locomotor behavior
